Set: PMC8604334-pone.0260119.s001.xlsx-TEaLvTNLupDEG-List Of Up-Regulated DEGs In TEaL Relative To TNL After TPM 1 5 Median Fold Filtering
Species: Homo sapiens
Database: Enrichr library Rummagene signatures
Study: PMC8604334
Set type: gene sets mined from supplementary tables of open-access papers
Resource: https://rummagene.com/

Labelled up (22):
- ADGRE5 (adhesion G protein-coupled receptor E5)
- CXCL5 (C-X-C motif chemokine ligand 5)
- BCL2A1 (BCL2 related protein A1)
- AREG (amphiregulin)
- IL1R2 (interleukin 1 receptor type 2)
- LILRA5 (leukocyte immunoglobulin like receptor A5)
- SPHK1 (sphingosine kinase 1)
- IGLL1 (immunoglobulin lambda like polypeptide 1)
- SLC11A1 (solute carrier family 11 member 1)
- CXCL6 (C-X-C motif chemokine ligand 6)
- PTX3 (pentraxin 3)
- MT1X (metallothionein 1X)
- CCN4 (cellular communication network factor 4)
- NAMPT (nicotinamide phosphoribosyltransferase)
- LIF (LIF interleukin 6 family cytokine)
- ADGRE2 (adhesion G protein-coupled receptor E2)
- CD300E (CD300e molecule)
- IGLL5 (immunoglobulin lambda like polypeptide 5)
- MT2A (metallothionein 2A)
- IL1B (interleukin 1 beta)
- BMAL1 (basic helix-loop-helix ARNT like 1)
- F3 (coagulation factor III, tissue factor)
